# Keap1-Nrf2 Mus musculus WP1245

Organism: Mus musculus
Source: Enrichr library WikiPathways 2016
Set type: genes taking part in a curated pathway
Resource: http://www.wikipathways.org/index.php/Download_Pathways

Genes (14):
Aimp2, Cebpb, Ephb2, Gclc, Gclm, Gsta5, Hmox1, Keap1, Maf, Mapk8, Nfe2l2, Nqo1, Pik3ca, Prkca
